Organism: Homo sapiens
Source: miEAA, NPInter mature

microRNAs (4):
hsa-miR-212-5p hsa-miR-186-3p hsa-miR-370-3p hsa-miR-218-1-3p

microRNA set: NONHSAG029109
